Organism: Bos taurus
Source: Gene Ontology annotations
Aspect: biological process
Evidence codes: IEA electronic annotation; ISS sequence or structural similarity

Genes annotated directly (1):
- WRAP53 (WD repeat containing antisense to TP53): involved in, IEA; ISS

GO term: protein localization to Cajal body
A process in which a protein is transported to, or maintained in, a location within a Cajal body.
Identifier: GO:1904867
Synonyms: protein localisation in Cajal body; protein localisation to Cajal body; protein localization in Cajal body
Parent terms: is a protein localization to nuclear body
